GAD Gene-Disease Associations
Organism: Homo sapiens
Source: Harmonizome
Gene-disease associations curated from genetic association studies

migraine disorders; stroke: EDN1, EDNRB, NOS3
  disease cluster belonging to disease group neurological (Genetic Association Database)
cancer; colorectal cancer: SULT1A1, SULT1A2
  disease cluster belonging to disease group cancer (Genetic Association Database)
urinary tract infections after renal transplantation: LTA
  disease cluster belonging to disease group other (Genetic Association Database)
breast neoplasms; colorectal neoplasms; lung neoplasms; neoplasms; prostatic neoplasms: ACE
  disease cluster belonging to disease group cancer (Genetic Association Database)
gastrointestinal diseases; henoch-schoenlein purpura; joint diseases; kidney diseases; proteinuria; purpura, schoenlein-henoch: HLA-A, HLA-B
  disease cluster belonging to disease group unknown (Genetic Association Database)
premature ovarian failure; menopause, early: FMR1
  disease cluster belonging to disease group reproduction (Genetic Association Database)
biomedical quantitative traits: ATP2B1, CD46, FAM3C, FTO, HECTD4, LOC148696
  disease cluster belonging to disease group other (Genetic Association Database)
hypoparathyroidism; polyendocrinopathies, autoimmune: AIRE
  disease cluster belonging to disease group metabolic (Genetic Association Database)
hyperlipidemias; obesity: ADRB3, APOB, APOE, XK
  disease cluster belonging to disease group metabolic (Genetic Association Database)
apnea; obesity: MC4R
  disease cluster belonging to disease group metabolic (Genetic Association Database)
anemia, sickle cell; bacterial infections; enterobacteriaceae infections; osteomyelitis; sepsis; sickle cell anemia; staphylococcal infections; systemic infection; unspecified osteomyelitis nos: IFNG
  disease cluster belonging to disease group hematological (Genetic Association Database)
mild gestational diabetes mellitus: ADRB3
  disease cluster belonging to disease group other (Genetic Association Database)
x linked juvenile retinoschisis: RS1
  X-linked retinoschisis (XLRS) is a genetic ocular disease that is characterized by reduced visual acuity in males due to juvenile macular degeneration. (Orphanet Rare Disease Ontology, Orphanet_792)
leukemia, lymphocytic, acute, l1; leukemia, lymphocytic, acute, l2; leukemia, pre-b-cell; precursor b-cell lymphoblastic leukemia-lymphoma; precursor cell lymphoblastic leukemia-lymphoma; translocation, genetic: GSTM1, GSTT1
  disease cluster belonging to disease group cancer (Genetic Association Database)
chronic kidney insufficiency; diabetic nephropathies; diabetic nephropathy; renal insufficiency, chronic: GSTM1, GSTT1
  disease cluster belonging to disease group unknown (Genetic Association Database)
hereditary nephritis; nephritis, hereditary: HLA-DRB1
  disease cluster belonging to disease group unknown (Genetic Association Database)
ahg deficiency disease; hemophilia a; hemorrhage; thrombophilia: F2, F5
  disease cluster belonging to disease group hematological (Genetic Association Database)
fractures, bone; rett syndrome; scoliosis: MECP2
  disease cluster belonging to disease group metabolic (Genetic Association Database)
premature birth; uterine cervical incompetence: IL10
  disease cluster belonging to disease group reproduction (Genetic Association Database)
bacterial infections; urinary tract infection; urinary tract infections: TLR2
  disease cluster belonging to disease group infection (Genetic Association Database)
strudwick variant of spondyloepimetaphyseal dysplasia: COL2A1
  disease cluster belonging to disease group other (Genetic Association Database)
diabetes mellitus, experimental; diabetes mellitus, type 2: INS, PPARGC1A
  disease cluster belonging to disease group metabolic (Genetic Association Database)
fatty liver; obesity: PNPLA3, PPARA, UGT1A1
  disease cluster belonging to disease group metabolic (Genetic Association Database)
allograft dysfunction, renal: IL10, IL6, TGFB1, TNF
  disease cluster belonging to disease group immune (Genetic Association Database)
multiple organ failure; postoperative complications; sepsis; septic shock; shock, septic; systemic infection: GSTM1
  disease cluster belonging to disease group infection (Genetic Association Database)
respiratory distress syndrome, neonatal: SFTPB
  disease cluster belonging to disease group unknown (Genetic Association Database)
diabetes mellitus; hypercholesterolemia; hypertension; peripheral vascular diseases: F2, F5
  disease cluster belonging to disease group unknown (Genetic Association Database)
ischemic cerebrovascular diseases: OLR1
  disease cluster belonging to disease group cardiovascular (Genetic Association Database)
lung diseases; lymphomatoid granulomatosis; sarcoidosis; syndrome: IL7R
  disease cluster belonging to disease group unknown (Genetic Association Database)
obesity-related traits: FTO
  disease cluster belonging to disease group metabolic (Genetic Association Database)
